cytoskeleton
Homo sapiens, Harmonizome dataset LOCATE Curated Protein Localization Annotations

Any of the various filamentous elements that form the internal framework of cells, and typically remain after treatment of the cells with mild detergent to remove membrane constituents and soluble components of the cytoplasm. The term embraces intermediate filaments, microfilaments, microtubules, the microtrabecular lattice, and other structures characterized by a polymeric filamentous nature and long-range order within the cell. The various elements of the cytoskeleton not only serve in the maintenance of cellular shape but also have roles in other cellular functions, including cellular movement, cell division, endocytosis, and movement of organelles. (Gene Ontology, GO_0005856)

Link: http://locate.imb.uq.edu.au/searchpages/HumanGO:0005856.shtml
Set type: cellular component
Association: protein-cellular component associations from low-throughput or high-throughput protein localization assays
Measurement: association by data aggregation

Genes (183):
AAK1, ABLIM1, ABRA, ACTL7B, ACTL9, ACTN1, ACTR10, ACTR3B, ACTR6, ACTRT2, AIF1L, AKAP12, APBB1IP, ARC, ARHGAP24, ARHGAP8, ARHGEF2, ARL8B, ARPC4, ARPC5, BFSP1, BFSP2, BICD2, BIRC5, C19orf47,
CABP1, CAMK2B, CAPZA2, CAPZA3, CAPZB, CCDC6, CCDC88A, CCIN, CCNA1, CCNB2, CDC42EP3, CDC42SE1, CLIP1, CRYBG1, CSNK1A1, CSNK1D, CSRP3, CTTN, CTTNBP2NL, DBN1, DGKA, DNM1, DNM2, DSG2, DYNC1LI1,
EIF6, ENAH, ENKD1, EPB41, EPB41L1, FARP2, FGD4, FHDC1, FHL2, FILIP1, FLII, FLNA, FRMD5, FRMPD2, GABARAP, GAS2L1, GPHN, HAUS1, IGF2BP2, IGSF1, KALRN, KEAP1, KIF17, KIF18A, KIF23,
KIF24, KIF2C, KLHL17, KLHL18, KLHL20, KLHL41, KRT72, KRTAP4-1, KRTAP4-5, KRTAP5-4, LIMA1, LIMCH1, LMOD3, LYST, MAP2, MAP4, MAP6, MAPRE2, MAPRE3, MAPT, MARK2, MARK4, MAST1, MICAL3, MICU2,
MKLN1, MTSS1, MYL6, MYLIP, MYPN, NCK2, NEBL, NOS3, NPHS2, NUSAP1, OSTF1, PCM1, PDE4D, PDLIM2, PDLIM5, PDLIM7, PLEC, PLEKHN1, PNPLA10P, PNPLA8, PPP1CA, PPP1R9A, PPP2R2C, PRC1, PSTPIP2,
PTK2B, PTPN14, RAE1, RAVER1, RDX, RHOF, ROR1, ROR2, SEPTIN3, SEPTIN4, SEPTIN7, SGCZ, SH3KBP1, SHANK2, SIPA1, SNTG1, SORBS1, SPAG5, SPAG6, SPAST, SPATA7, SPATS2L, SPEF1, SPIRE1, SPTBN5,
SSH1, SSH2, STRBP, SVIL, SYNE1, SYNE3, SYNPO, SYNPO2, TBCA, TCIRG1, TEKT1, TEKT5, TEX35, TGFB1I1, THAP6, TPM2, TPM4, TPPP, TPT1, TPX2, TRADD, TUBA8, VAPA, VASP, VCL,
VILL, VIM, WDR1, WDR44, WIPF1, WIPF2, ZSCAN21, ZYX
